Transcription factor: FOXD4L6 (forkhead box D4 like 6)
Species: Homo sapiens
Database: ChEA3 tissue library, retina
Content: genes co-expressed with the factor in samples of this tissue

Co-expressed genes (300):
HNRNPMP2, RP11-553E24.1, RAP1BP3, ISM1, RP11-448N11.2, RP11-157D18.2, PLAC8L1, CBX1P1, YAP1P1, RP11-874G11.1, CTD-2228K2.2, FMNL3, SP6, MAGEC3, HMGA1P5, RP11-290H9.2, KRT18P67, GLRXP3, ESYT1, ZP1, RP11-404P21.8, IGFBP1, EBI3, IL27RA, GATA3,
DIAPH1, CHRAC1, STARD4, GCN1, PPP1R18, RAET1K, SHISA2, CDK9, PABPC1, FXYD5, SATB2, RP11-58A11.2, IGF2R, RP4-654H19.2, RP11-361F15.5, RPL7AP61, RP13-128O4.3, RP11-325P15.1, ERAP1, SYNJ2, RP11-5P22.1, FBXW10B, TEP1, CROCCP4, ERRFI1,
C11orf91, RP11-140L24.3, GOLGA8H, ASIC1, SPRED2, AC138645.1, IMMP1LP2, IFNA1, BCL10, RP11-646D13.1, RP11-232D9.1, SMCO2, PAQR7, PIK3CD, LARP1, BATF3, RHEBL1, CTB-14A14.1, CTC-432M15.3, AC015977.5, GFI1, SLC25A37, CTNNA1, RP11-811I15.1, TRIM7,
RP11-51L5.3, C1QL4, SHC1, STC2, S100A6, GMPSP1, KCNH3, SH2B3, RP11-33O4.2, ATP8B2, LMO7DN, ASAP1, RP11-366L18.1, VSIG10, RP11-1348G14.7, HNRNPA1P49, GU182343.7, SNX9, EPHA2, PCNPP3, ANO7L1, XXBAC-B476C20.10, C1orf185, CDC42SE1, GAPDHP45,
PLBD2, RP11-28B23.1, RP11-332E4.1, RP3-511B24.5, RPS26P6, LASP1, RP11-123C5.5, RP11-630D6.1, RP11-662I13.1, CTD-2533G20.1, ARHGEF2, AC017104.4, RAPGEF6, CSPG4P3Y, CSPG4P4Y, RP11-252I14.2, CTC-512J14.1, PLCB3, DENR, RP11-314A15.3, RP11-863N1.4, TGM2, IGKV2OR2-2, FRG2EP, MLEC,
PLXNA4, SLC35F2, PPP1CA, MLXIP, RP11-241I20.4, NT5CP1, CYP2F2P, RP11-502M1.1, OR6L2P, WDR36, ITPR3, S100A10, TRIM14, AC136352.2, MYO1C, RP11-96J19.4, ENTREP3, PLP2, CST1, FAM209A, GANAB, PRAG1, AMMECR1L, HEXIM1, SLC23A3,
SRGAP2D, NRGN, DEFB124, CTTN, ELK1, SIPA1, KCNJ5-AS1, HMGB3P24, VARS1, TMEM44, TICAM1, AC093162.5, SNAI1, RP11-1113C11.2, TEAD4, CHST7, POM121L12, RP11-467L13.5, RP11-347C12.8, UBE2Z, EDEM1, ATIC, STT3A, MED10, HMGA1,
SERPINB8, DHH, RP11-670E13.3, MPZL1, SLC25A43, ARHGEF28, CAPZB, EIF3I, AGPS-DT, RPS20P4, PFN1, RP11-192N10.2, SNX7, RP11-520B13.8, PARP14, IPO8, RP11-100G15.7, YTHDF2, ABTB2, TPCN1, CIZ1, HDAC1, SPDYE19P, AC108463.2, RNPEP,
AC066615.1, FCF1P8, RAB29, HDAC7, SSU72P1, IQGAP1, AC009303.3, WWC3, CTD-2207O23.10, TNNT1, CTD-2396E7.7, LAMP1, RP11-234P3.2, NF1P2, KIFC2, DLG5, CLCF1, GUSBP8, RP11-509M23.1, ULBP3, RP11-19N8.6, RP11-484D4.3, TNFRSF10A, GPRC5D, AC023283.1,
ADM2, RP11-618P13.1, MAST2, BCORL1, ELK3, HDGF, RP11-223J6.1, STK4, SLC38A2, OSMR, ADGRG1, GARS1, SRSF9, SLC4A11, PPFIBP1, YWHABP2, RP11-478C1.8, AC096582.9, CCNJL, FLII, MTMR11, RP4-612C19.1, ARF6, GPR39, TMED7-TICAM2,
S100A3, VASP, PIP5KL1, RP11-321E8.8, TEKT4, CPNE1, NQO1, STEAP3, CSNK2A1, MAFG, CFL1, GSPT1, RP11-452J6.2, NAP1L4P1, RP11-507E23.1, GNL3LP1, RP11-252O18.2, ETV1, TMSB10, TMEM131, WASHC5, RIN1, CPNE2, TTLL13, ATP5MC1P5,
IRX2-DT, PRELID3BP6, CTA-246H3.11, RP11-802O23.4, RP11-108K14.8, IRF1, PCBP2P1, PA2G4, LRRFIP1, RARG, RPL32P33, BGLAP, NKX3-2, HTR7, SLC16A13, FKBP1A, RBM19, MTHFD1L, FTH1P15, CTD-2272G21.2, RPL18AP7, SGPL1, ACTG1P20, SMPD4, FRMD8
